Organism: Sus scrofa
Source: Gene Ontology annotations
Aspect: biological process
Evidence codes: IBA biological aspect of ancestor; IEA electronic annotation

Genes annotated directly (3):
- TINF2 (TERF1 interacting nuclear factor 2): involved in, IEA; IBA
- ACD (ACD shelterin complex subunit and telomerase recruitment factor): involved in, IEA; IBA
- POT1 (protection of telomeres 1): involved in, IBA; IEA

Genes annotated directly: involved in, IEA (6):
- DCLRE1B (DNA cross-link repair 1B)
- PRKDC (protein kinase, DNA-activated, catalytic subunit)
- STN1 (STN1 subunit of CST complex)
- TERF1 (telomeric repeat binding factor 1)
- TERF2 (telomeric repeat binding factor 2)
- TERF2IP (TERF2 interacting protein)

Further genes annotated to more specific terms (2):
MRE11 RAD50

GO term: telomere capping
A process in which telomeres are protected from degradation and fusion, thereby ensuring chromosome stability by protecting the ends from both degradation and from being recognized as damaged DNA. May be mediated by specific single- or double-stranded telomeric DNA binding proteins.
Identifier: GO:0016233
Synonyms: telomere end protection
Parent terms: is a telomere maintenance
Child terms with annotated genes: protection from non-homologous end joining at telomere (4); telomeric 3' overhang formation (3)
